GO term: squalene monooxygenase activity
Species: Mus musculus
Database: Gene Ontology annotations
Description: Catalysis of the reaction: H+ + NADPH + O2 + squalene = (S)-2,3-epoxysqualene + H2O + NADP+.
Identifier: GO:0004506
Synonyms: squalene,NADPH:oxygen oxidoreductase (2,3-epoxidizing) activity
Parent terms: is a oxidoreductase activity, acting on paired donors, with incorporation or reduction of molecular oxygen, reduced flavin or flavoprotein as one donor, and incorporation of one atom of oxygen
Aspect: molecular function
Evidence codes: IBA biological aspect of ancestor; IEA electronic annotation; IMP mutant phenotype; ISO sequence orthology; ISS sequence or structural similarity

Genes annotated directly (1):
- Sqle (squalene epoxidase): enables, IMP (part of zymosterol biosynthetic process) PMID:38613784; IMP (part of cholesterol biosynthetic process) PMID:38613784; IEA; ISS; 2 more
